Organism: Drosophila melanogaster
Source: FlyBase gene groups

Members (34):
- Prosalpha1
- Prosalpha1R
- Prosalpha2
- Prosalpha3
- Prosalpha4
- Prosalpha5
- Prosalpha6
- Prosalpha7
- Prosbeta1
- Prosbeta2
- Prosbeta3
- Prosbeta4
- Prosbeta5
- Prosbeta6
- Prosbeta7
- Rpn1 (Regulatory particle non-ATPase 1)
- Rpn10 (Regulatory particle non-ATPase 10)
- Rpn11 (Regulatory particle non-ATPase 11)
- Rpn12 (Regulatory particle non-ATPase 12)
- Rpn13 (Regulatory particle non-ATPase 13)
- Rpn2 (Regulatory particle non-ATPase 2)
- Rpn3 (Regulatory particle non-ATPase 3)
- Rpn5 (Regulatory particle non-ATPase 5)
- Rpn6 (Regulatory particle non-ATPase 6)
- Rpn7 (Regulatory particle non-ATPase 7)
- Rpn8 (Regulatory particle non-ATPase 8)
- Rpn9 (Regulatory particle non-ATPase 9)
- Rpt1 (Regulatory particle triple-A ATPase 1)
- Rpt2 (Regulatory particle triple-A ATPase 2)
- Rpt3 (Regulatory particle triple-A ATPase 3)
- Rpt4 (Regulatory particle triple-A ATPase 4)
- Rpt5 (Regulatory particle triple-A ATPase 5)
- Rpt6 (Regulatory particle triple-A ATPase 6)
- Uch-L5 (Ubiquitin carboxy-terminal hydrolase L5)

Gene group: 26s proteasome (PSM26S)
Identifier: FBgg0001839
Parent terms: subgroup of Proteasome 26s complex variants (PSM-V)
